GO term: siRNA 3'-end processing
Species: Caenorhabditis elegans
Database: Gene Ontology annotations
Description: The process of forming the mature 3' end of a siRNA molecule.
Identifier: GO:1990432
Synonyms: siRNA 3' end processing; small interfering RNA 3'-end processing
Parent terms: is a regulatory ncRNA 3'-end processing
Aspect: biological process
Evidence codes: IBA biological aspect of ancestor

Genes annotated directly (1):
- parn-1 (3'-5' exoribonuclease parn-1): involved in, IBA
